microRNA set: circRNA 0046367
Species: Mus musculus
Database: miEAA, NPInter precursor

microRNAs (1):
- mmu-mir-34a
